Organism: Homo sapiens
Source: Harmonizome dataset HuBMAP ASCT+B Augmented with RNA-seq Coexpression
Set type: cell type
Association: gene-cell type associations from curated genetic association studies
Measurement: association by various assays and literature curation

Genes (10):
ISG20, CD2, ICOS, CD4, CD5, CD3E, SLAMF1, CTLA4, FOXP3, IL2RA

Set: Lymph node_CT1_T Regulatory Cell
